Kinase: BMPR2 (bone morphogenetic protein receptor type 2)
Species: Homo sapiens
Database: KEA3, BioGRID 2021 library
Content: binding partners from BioGRID

Interacting proteins (51):
ACVR1B XIAP BMP4 TSR1 PYCARD CES3 TRIB3 NRAS ACVR2A BMPR1A INHBB BMP2 KRAS CD83 TGFBR1 GCGR SMURF1 BMP7 CDH5 BMP6 ARMH4 GDF9 BMPR1B GDF6 MAPK8
SMAD6 BMP10 CDH1 KIT PPP1CC DYNLT1 CRYAB VIRMA RNF11 CAV1 FST FRS3 HRAS RUSF1 MRAP2 ENG GDF2 SMAD7 GDF5 CRIPTO ACVR1 FHL2 LRRIQ1 HNRNPL BMPR2
LIMK1
